positive regulation of intrinsic apoptotic signaling pathway in response to DNA damage by p53 class mediator (GO:1902167)
Mus musculus, miEAA, GO Annotations indirect mature

microRNAs (3):
mmu-miR-3472, mmu-miR-1264-3p, mmu-miR-15a-5p
